# CHD7 (chromodomain helicase DNA binding protein 7) (part 5 of 6)

Organism: Homo sapiens
Source: GTRD 20.06
Method: at least one ChIP-seq meta-cluster of the factor in the promoter, -1000 to +100 bp from the transcription start site

Bound genes, continued:
PCBP2, AL354813.1, KANSL3, LKAAEAR1, UGCG, ZCCHC2, NR2F6, LRRC58, AC021785.1, SMIM2-AS1, EDRF1-DT, COMT, ENSG00000270745, LINC01251, RAB5B, TMEM68, ZNF761, ENSG00000279593, DNER, GFRA2, DCTN5, SSR3, PPIAP68, RPL39L, ZNF277,
DEPDC5, CUL7, GTF2H3, LINC02957, SORT1, LRRFIP1, RNASEH2B, AGO4, AC068234.3, WTAPP1, ENSG00000234811, ENSG00000255595, LOC105371757, SLC31A1, PAQR3, AC026780.2, ENSG00000253940, RAPGEF1, CD63, ENSG00000227176, PIMREG, AL110115.2, RPL12P25, LOC102546299, ERP29,
ESPL1, MAP3K7CL, SLITRK3, LAMB4, C2orf68, PRXL2A, NLN, AC024361.1, DTD1-AS1, CHN1, OGFR, HBQ1, ACOT9, AC004943.1, GOLM1, SKIC3, SYNJ2, MT-TM, AL139412.1, CDK9, LOC101929538, TMEM132A, PLK4, CSTF2, PTPA,
GPR183, SORCS1, MTCO3P46, HUNK, KTN1-AS1, NUDCD3, ENSG00000236021, AC010451.1, ENSG00000224078, GALK2, KLHDC8A, BAZ2B, PYGM, ENSG00000255760, LHX5, SNHG20, MIEN1, AL023806.1, IL7R, DHX32, TMEM11, ENSG00000253633, RPL15, GAD2, SIAH1,
SAMSN1, FYTTD1, GRIA3, SIX1, BCDIN3D, SEH1L, KPNA6, ANKHD1, HOXA9, ITGA10, LRFN3, SLAIN2, MYLK3, AC093843.1, VEZT, AADAT, ENSG00000263963, ENSG00000268620, AL360012.1, PHOX2B, AC087235.2, SLC27A4, TPGS2, CTR9, CFTR,
ZNF213, ERC2, AC009152.1, GPR141, TNFRSF12A, POLR3B, MBNL3, DVL3, RNF217, NHSL3, SCUBE1-AS1, ZNF675, MTCH2, COG2, LYPD6, GNB5, ZNF280A, PSMD4, MANEAL, PMFBP1, TRPC4, ENSG00000267174, AP003068.1, EZH1, LONP2,
ENSG00000256377, PTENP1, ALDOA, ENSG00000223282, PLK5, B4GAT1, H2BC20P, ENSG00000274310, TSPAN4, KLHDC4, SRBD1, MAPK13, SMG9, ANG, CEMIP2, SQLE-DT, SLC61A1, ENSG00000279901, ENSG00000248621, NTSR1, FAM227B, UBQLN2, TMEM177, URB1, MT-RNR1,
FAM107B, USP38, MINDY1, ADGRL2, RN7SKP57, IST1, EIF4E1B, PPP2R5C, SETD4, GRPEL1, PLPP6, ABCA6, TBX15, SERF2, MTHFD1, OLFM3, ENSG00000198106, LETR1, ARHGAP44, GAN, ENSG00000225511, LRP5L, DCT, ARMC1, P3H4,
INVS, LINC01843, KDM2A, TENM4-AS1, KYAT3, LRRC41, SUPT7L, ENSG00000237775, UQCRBP2, SCN7A, ENSG00000238242, RNA5SP89, MAPKAP1, B4GALT7, ENSG00000255050, ENSG00000259370, SAMMSON, ENSG00000258674, ENSG00000215483, ZNF143, AP1M1, LOC124900560, FLJ33534, HARS2, DNAJC27,
GREP1, SRP14-DT, COL9A1, PIAS4, CLEC4C, FHDC1, IFT88, STAT5B, ENSG00000279591, ENSG00000255921, TRMT9B, NUTF2, AC008033.3, TMPO, BBLN, TRMT10BP1, STK4-DT, ENSG00000248996, CAPN12, RRP12, GLIS3, SEMA4B, RALYL, AGBL5-AS1, NPB,
ENSG00000258711, JAKMIP2-AS1, BIK, USP3, RNU6-394P, PPIAP76, LINC01396, GK, ELAPOR1, TBC1D17, HAS1, ARHGAP8, RNA5SP481, UGDH-AS1, BORCS5, AC073508.3, FLT1, NGDN, TMEM17, SLC1A2, AC007879.3, HMGB1, AL157392.4, MDC1-AS1, CCDC9,
SPOCD1, EXOSC8P1, TMC8, GFY, BAG1, RPS6KA1, RTN4R, H2BC21, C9orf72, ENSG00000259132, PNMT, WTIP, FBXO6, CLCN4, AC007029.1, MYO5C, CDC14A, CBX7, CPNE4, AP001062.2, MYL6B, PLEKHH3, IER2, GMPPA, LOC100422398,
PCMTD1, AL445193.2, SLC6A8, TAL1, SBF2, LOC105377329, STARD10, ARVCF, ENSG00000224251, GSX1, AMOTL2, PTPRN, RNU6-715P, TSSK3, SH3BP5L, TMED1, FKRP, CLK1, DDX25, DZANK1, MLC1, ENSG00000261427, TMEM92, ALDH1L1, EIF2AK3-AS1,
FBLN7, ENSG00000180385, AVEN, CMTM5, CLCN3, AC013401.1, SATB2, B3GNT8, AL359258.2, LTAP1, PDCD11, RITA1, MB, PRDX6, GRAMD1C, TMEM65, BUD31, ATP1B1, ZNF341, B3GAT1, UBXN2B, RABEP2, SCGN, UBAP1L, ENSG00000231276,
SPAG4, TFR2, LCOR, TAS2R15P, DBNDD1, LTBP1, AC005614.1, RNF38, CD2AP, KAT5, RNF14, LOC105378311, PCBP1, RNU6-1197P, ENSG00000259784, DMXL2, ABCC3, ENSG00000275294, CCDC13, GP1BB, MYD88, AC005692.2, SNRPB2, MIR6775, RAB15,
PON2, SP6, RPL7P28, LRRC26, IFIT2, LY75-CD302, MIR4677, ENSG00000227195, BRINP2, CAP2P1, ENSG00000223475, FGFR1OP2, POLR3GL, CRKL, CLIC5, S100A11, DNAJC19, LOC124906209, RDX, LINC01132, ENSG00000272145, AC078850.2, CCDC71L, MRS2, SCN9A,
LRRC49, GPRC5C, OTUD3, MACF1, ZNF623, HCG18, CCDC102A, MTG2, RNU6-173P, ENSG00000181705, LOC124900179, AC015712.7, ENSG00000271810, PDCL3, ENSG00000280120, TLL1, SEMA3C, LINC03099, CDH2-AS1, ASRGL1, C2orf42, RHBDL2, TOMM40P4, AC130371.1, TCF19,
CNOT6L, ZNF770, AC009093.4, LINC00540, ENSG00000230617, ENSG00000250299, CREB3L2-AS1, GNA12, LINC02202, MCU, ENSG00000225938, TPH2, STARD8, TASP1, EPC2, ENSG00000229473, CLSPN, ENSG00000254974, MTTP, ETFBKMT, MIR6870, ALOX12, CISH, AC017104.1, TCF3,
ZDHHC3, FBXO31, LOC101927896, DISP3, FAN1, AL451007.2, CCNA1, ENSG00000274755, MIR3165, DECR1, DNM2, ENSG00000178458, RYR3, DNAJB12, LLGL2, SFMBT1, FPGT-TNNI3K, UST, AC092468.1, AC068057.1, C11orf71, ZFP42, ENSG00000279362, EPHA6, SULT1C2,
DNHD1, AC092431.1, EPHB4, PIGW, BLMH, ENSG00000250568, CIZ1, KIFC3, RPL32P27, IGDCC3, NISCH, ENSG00000270084, SYDE2, ENSG00000232352, RDH11, TMEM263-DT, MACROD1, HSCB, LHFPL4, H2BC6, AL049836.1, LHFPL2, GPR161, MAGI3, LOC124902727,
FRMD3, PRR29-AS1, GRB14, LINC00520, RND3, FOXO1, ENSG00000250049, FABP5P5, REV1, ENSG00000237074, TTC31, FBXO24, ENKUR, SEC11A, RN7SL575P, TRGJP1, SIK3, MATCAP2, GRB10, RGMA, DRD4, HTR1D, MSLNL, CHIAP1, NDUFA13,
SCMH1-DT, HTR1E, L1TD1, AC008991.1, DSG2-AS1, TIGD7, AP003306.1, MIR34B, ARHGAP11B-DT, MARCHF10-DT, ENSG00000258427, ENSG00000255471, CBX5, AL391336.1, ABHD5, PCSK1, RPL37AP4, LINC01089, AC004156.1, CASC2, TRPC6P9, NDNF, TRAJ26, CFAP221, ELMO1,
ENSG00000267321, STIM2-AS1, ACTB, TXNDC9, PDCD7, LINC02098, FBXW11, ZNF230-DT, ACAP3, PDIA3, KCNA4, KCNJ11, PCDH9, TSPAN11, PDHA1, DHRS4, COQ10A, RASSF10, PDZD8, ZNF84-DT, SENP5, TENT4A, IGLV7-46, BOLL, PTPN21,
ENSG00000272734, FADS1, THEM4, BECN1, AL031848.1, AFDN, PLCD4, PINX1, KY, RIPOR2, SNX25, ENSG00000267750, CYP2C8, LINC01409, ADRA1D, CFAP43, AC145285.3, LINC01142, ENSG00000224700, AL160313.1, AC107074.1, ENSG00000247735, CFAP100-DT, ENSG00000213881, PSIP1,
CHCHD6, ACOX3, HMCES, AP3M1, AL162464.1, WBP2, MIR3158-2, HSPBAP1, PTPRJ, ENSG00000279082, GRB7, DGKB, ZNF609, GRASLND, FBXW2, FOXD2, AC013480.1, NR1D2, BTBD9, IDH1, PHLDB2, MARCHF10-AS1, SNRNP25, ENSG00000234567, LINC00561,
BAMBI, NECAB1, ENSG00000236255, LBX2, IKBKG, SOCS5, AC079447.1, AC051649.1, GON4L, ERICH6-AS1, BOLA3, CRYM, ACSF2, ENSG00000227946, GPX1, PCLAF, WAS, CAB39L, AEBP2, PNISR, PPP5C, TYW1, SOWAHB, NLGN4Y, ADAM7-AS2,
LRRC53, COX7A2, POC1B-GALNT4, CDC26, MYO10, AC064836.3, NFYC, ANKEF1, ADRM1, ENSG00000237054, DYNLT2, RPL27, SCN4B, C10orf67, SFT2D3, ENSG00000256950, KCNT2, AC084082.1, CASC3, RNA5SP40, HIBCH, PROSER2-AS1, NET1, REXO4, DCLK2,
CA13, GATD1, MSR1, ENSG00000233063, ZNF3, ENSG00000259349, GLS, CACNA1A, SMG1P1, HHAT, TTC19, DAPK1, ENSG00000256861, GTPBP8, ENSG00000249152, HPS4, ABLIM2, ACYP2, MT-TL2, BBS2, AL592431.1, ETFDH, TSLIG1, AC096669.1, LINC00703,
ENSG00000266120, HECW2, RPSAP42, NNMT, C14orf39, ENSG00000258924, PRRC1, CABYR, SND1-IT1, PDK1, RAB11FIP5, ENSG00000272969, MFAP4, HK1, RPL18, DCTN3, CSDE1, AC010883.1, LOC613206, ATP8B3, VPS28, PSMC3IP, RTP5, KHDRBS3, SEC22B,
RPS15A, ENSG00000232044, DZIP1L, SRA1, SLC2A3, LDHC, CD59, RNU6-9, FAM133GP, H2BC11, CYRIA, AC026401.1, CSRP2, MECOM, ENSG00000276670, INTU, NDUFA12, SPIRE1, C2CD2, LINC02280, COX6C, GARS1, RBM25, PRR18, CAPRIN1,
ZNF672, SEC23B, RNU6-951P, MIR6769B, CKAP5, ABI3, NUCB1, GNPNAT1, AL353771.1, AC007405.2, ABCA17P, IL12A-AS1, MT1E, ZMAT1, TARID, ADAMTS16, SYT4, SLC2A4RG, PINK1, TCP11L2, PPP2R2B-IT1, MST1R, UBE2M, DBI, PFN2,
NEURL1, SHC2, AL592430.2, NEIL3, AC099684.3, CENPS-CORT, ZC3HAV1L, AL596087.3, MDGA1, JRK, AZGP1, ENSG00000275069, LINC01565, ENSG00000242151, AP004609.1, SOX3, CCR10, ALKBH5, ENSG00000227028, CISD3, TMEM160, RAB12, SERTAD3, SLCO1C1, TRBV12-2,
THBS3-AS1, RAB26, INCA1, MBD6, ZSCAN16-AS1, KRTAP4-11, ENSG00000187172, DMTF1-AS1, DMD, EXOC3L2, POGLUT2, NUB1, ATF7IP, IL31RA, CTNNAL1, AL357054.4, STK32B, PRMT2, AC012313.7, RN7SL784P, SPON1, THAP10, PTPRA, LINC01485, ENSG00000233509,
RBPJL, GSDME, DOCK7, MRPS34, INSR, SRGAP1, PRR16, DIDO1, SOS1, ADAMTS2, BLVRA, LOC105369911, ENSG00000250629, TBC1D16, CHD2, CFL1P1, LRP6, LPIN2, B9D2, FBXL19-AS1, AC083880.1, SLC6A12, RNF157, MPHOSPH10, ENSG00000254780,
RASD2, SOX8, LOC101929268, ADNP, RNU4-60P, NAA38, LINC00488, SPSB4, HAS2-AS1, NLRP2, MT-TA, NME5, SELENOW, TMPPE, RAD51C, SRR, CNN2, ENSG00000229671, CDX2, FOXRED1, POLA1, KCTD13, GPN3, PARD3, SCUBE2,
CNTN6, NALCN, RPL23AP66, ATP11C, MKRN2, RSL24D1, NRAS, SST, LOC101926964, USH2A, LOC124901051, BDKRB1, LINC00161, LOC124900300, AC013436.1, ENSG00000259235, FGFR1, SCOC, AC013727.1, AARS1, ADGRA3, FGFBP3, PROKR1, WDR91, SNAP47,
RILP, UBAP2, KIF1C, PROX1-AS1, LAMTOR2, BICD1-AS1, NR4A3, ENSG00000227702, SFTPC, LINC00907, NDUFC2-KCTD14, PARP15, NR4A2, ASTILCS, AC109992.2, EREG, INSRR, ENSG00000223509, PRKAA1, CLDND1, BTBD1, SNTG1, RPL38, COMMD1, ENSG00000228814,
STS, SBDS, LINC00629, SIDT2, ELP1, ENSG00000262818, ENSG00000257680, OLFM2, RASD1, PON3, INTS6-AS1, APOBEC3B-AS1, PDE7A, HECW1, PPA2, ENSG00000228231, SCAF11, TOP2A, KIAA1191, WDSUB1, MBD2, ELAVL1, SUCLA2P2, GRK3, PTPN9,
TNPO3, CCDC177, NCBP2AS2, LINC02541, DNMBP, BNIP3L, BMP7, SREBF1, SNORD50B, GPC1-AS1, PTPN23-DT, GGCTP1, NKTR, WDR1, APOLD1, KITLG, TMC5-AS1, PLSCR4P1, LOC388282, CLDN11, ARHGAP27, FASTKD3, FASTKD1, ESAM, MTND3P8,
PSMA6, CDKN2D, H4C9, SASH1, CD93, ETFRF1, LINC01011, LMO7-AS1, BAG3, KLHL42, TMEM60, ACACA, PCYT1A, SMYD5, PCDH15, URAHP, MIR6821, ZFPM2, ENSG00000283143, ERO1B, ENSG00000226856, GBE1, JAKMIP2, ENSG00000258402, SPINK2,
C1orf56, SNX2, RGL2, ASAH2B, IPO4, PYGO2, GAGE13, ENSG00000259353, MMRN2, TMOD3, MYO5A, UBE2Z, SPPL3, AC135166.1, PRRT3-AS1, AC009509.2, TMEM59L, PCDHGC4, CFAP74, AL161757.2, AC008708.1, PITX3, COG6, RHD, TMEM45A,
CCNG2P1, LEPROT, THBD, AC145207.7, KRR1, OSMR, SF3B1, SDHAP3, CTPS2, SMG7, GNA11, TAS2R62P, ARID3A, TRIP4, AC090630.1, HSPA12A-AS1, SEMA6A-AS1, ENSG00000223723, FAM149A, CNOT7, CCDC14, ZNF569, PHOX2B-AS1, AKT2, COMMD6,
LINC03227, AC096992.2, TLNRD1, CRLF3, ADAT2, SMAD1, LOC124901405, FBXW5, ARF6, INTS13, PPP2R3B, SOCS3, KCNE4, FGFRL1, NOX4, RHOF, ACTR8, CDCA2, SHC1, UBB, IL17B, PALS1, PAH, RPL13AP17, FBF1,
ENSG00000237786, NOL3, LINC02200, TMEM63A, SHPK, SCX, ZNF652-AS1, SMG7-AS1, LINC02282, GADD45GIP1, TMEM242, ARHGEF19, MFSD2A, EVI5, OSBP2, OSBPL1A, ULK3, CES4A, ACADVL, RAB11FIP4, NIN, IL13RA2, LINC03122, BBOF1, SYTL1,
EPAS1, L3MBTL1, CFAP418-AS1, BOP1, COX17, LINC03235, GOLGA2P5, ZEB1, ANK1, SPARCL1, CSNK1D, TSC2, SCAT8, SCIN, AC099508.2, KBTBD2, TFIP11-DT, GPR132, TMEM101, COX10-DT, ESYT1, PDE9A, TTC23, ERLEC1, JAGN1,
ENSG00000197445, GLRX3P1, OAF, ZNF839, DCAKD, AL662844.4, KAZN, SMARCB1, ABHD2, AL451069.2, MRPS35, JARID2, ENSG00000260851, AL591167.1, EWSAT1, ABCD2, ANO3, ZNF600, HSPG2, AC063923.2, PLS3, ENSG00000272822, DCHS2, WHRN, EIF1B,
ENSG00000237797, QDPR, BARHL1, C9orf78, FAM138E, IRAK1BP1, RNU2-37P, NAT10, AC018866.1, ENSG00000274605, EXOC3L1, ELOA-AS1, RMST, ENSG00000281501, SPAG7, GAU1, ENSG00000255207, RPS27, AC022007.1, PMAIP1, ENSG00000279029, CACNB3, SPACA6, CCDC33-AS1, ARHGEF39,
ATN1, GSTM4, ENSG00000277916, FBLN1, ENSG00000214347, MIR548Z, AC015967.1, ENSG00000262879, EBPL, AC135050.4, COMMD9, TMSB10, PPFIBP2, SYNDIG1L, CHRNB2, MIR100HG, ARHGEF2-AS2, AC010280.1, AL138760.1, FABP3, EPHA3, PNMA2, AL161640.1, ZNF225, SAPCD2,
CIITA, ENSG00000251844, MRFAP1L2, AC096677.2, CPT2, VGLL4, MTMR9LP, ENSG00000233723, RPL14, AP002433.1, ENSG00000259685, KRT7, STK33, AC023137.1, FXN, CLPB, WARS2-AS1, MRM2, DYRK1A, AMDHD2, RAB38, SLC25A32, ENSG00000269139, CAMTA1, SLC50A1,
GPC5, PGAP2, TMEM245, AC106874.1, AC016556.1, IQCN, TNFRSF10C, VPS37D, PLEKHF1, DANT2, ENSG00000231480, FNDC1, CELSR3, ENSG00000246898, RMND1, Z97353.2, PKHD1L1, ENSG00000258117, AL133304.1, C1orf105, MIR3160-2, MEF2C-AS1, RTL10, MMRN1, DMKN,
PNRC2, BROX, SEC13, AC012409.4, FAM133B, LAD1, CYLD-AS1, LOC100128770, RN7SL58P, ATG5, SSC5D, SGTA, TGS1, AC006064.1, C9, STK25, RAB7B, AKAP9, COQ5, EYA2, AP001437.1, ENSG00000256196, LIPT2, FANCA, ENSG00000266953,
LOC107985020, SNX29P2, KIAA0319, ABCA9, DUT, AC025465.1, RN7SL736P, DIABLO, HOXB7, MYL12A, DLGAP4-AS1, ENSG00000274819, OLA1, LRP8, ACVR1B, CYTH1, LINC02205, TSPAN33, SFRP4, LINC02609, PCNX3, WSB2, MPZ, SFT2D1, SNHG4,
ENSG00000250519, ATP5F1B, NFIA-AS2, LOC105372832, RNF150, FHL3, FLJ38576, USP7-AS1, KIF5B, PIWIL3, ENSG00000249623, UBL4A, COG1, RN7SL698P, LINC00570, PITPNM2, CDC42BPG, RAN, FTH1, CCDC33, KIF26B, ENSG00000273658, GABRG3, ENSG00000279281, HYLS1,
SERPINB10, MMP11, AL161669.3, TMX4, FAF2, NAAA, LOC124902108, LOC107984399, POU2AF3, CAMK2B, HERC5, ILDR1, LINC00941, ZNF594-DT, LINC01483, KIF1A, ENSG00000181222, AC008914.1, NKX3-2, ST6GALNAC6, EMILIN1, AL138995.1, DPP4, MRPL58, DHRS3,
ENSG00000237517, ENSG00000251680, GFM2, ITPRIP, PRMT5, RIT1, POLR3D, FPGT, MDH1, AC011815.1, ORC6, MIR3142HG, RTN1, LINC02403, MIR3178, PSMF1, HTR7P1, RNU6-813P, ENSG00000259319, ATAD2B, MSH4, PARP9, AL357033.3, SMARCC1, ADAM12,
AL391497.1, REEP3, PDLIM3, NUP107, TCERG1, TCF4, LINC01823, EP300-AS1, AGO1, HMGCL, CCDC92, CD109, COX4I2, RNU6-82P, HSF4, MSMP, ENSG00000280117, WDFY3, ATG4D, CDC42EP5, NRP2, ENSG00000228327, MIR942, COX10, AL353708.1,
PCCB, ZNF460, ENSG00000236527, POLE, PCDHGC3, FAIM2, GPATCH8, ITGB4, CREB1, ENSG00000272195, UFL1, ARL3, TBC1D31, ENSG00000279739, NMRAL1, AASDHPPT, TMEM271, BICRAL, LOC124900240, RPRD2, ZC3H12C, ENSG00000250756, SCARNA17, ELMOD3, RUBCNL,
KIFC2, SLC22A23, FAM131B-AS2, XTBD1, RUNX2, CRPPA-AS1, LOC105371574, DNMT3A, ARHGEF37, PAQR9-AS1, PTPRD-DT, EMX2, EPHA1-AS1, ZNF442, GBA1, SULT4A1, RP1, AC020611.2, SH3TC2, FAAH2, PIK3C2B, COL8A1, MATK, AC011389.2, AL117332.1,
PPP3R1, SLAIN1, MPHOSPH6, ENSG00000279686, RAB17, LOC124902860, KMT5B, PPP1R11, PEX2, HIF1A-AS3, ENSG00000224128, SPATA31J1, HMBS, CARMIL3, ZNF30, ANO1, PTPRE, PZP, AL590787.1, IFITM5, MAP3K3, LINC00500, AC079414.3, RPS6KA2, ZNF660,
LINC02831, LOC646012, XK, TCHP, DUSP3, CNTD1, SDHAP2, GNAI2, VNN3P, AKNAD1, DSTYK, SLA, TIPE1, RPL7P18, CRYGEP, MIR22HG, ERG, PPM1H, ENSG00000249686, MICALL1, FGF14-AS2, RNU4-40P, CTF2P, ENSG00000279437, CRYBA2,
OTUD1, PPT2-EGFL8, RPL24P3, SNRNP200, HTR7, AL157832.1, TRIM2, ENSG00000276690, SHANK2, PLEKHA2, ENSG00000234476, RPS29P22, AC139493.2, BCAT1, LPIN1, ENSG00000228453, SSTR1, RAB13, DHTKD1, TARS2, AC027601.3, ENSG00000259522, CCT4, EPIST, RPRD1B,
ENSG00000271395, NTNG2, WDR45B, ACAP2, PIM2, CHGB, ZNF16, AL354919.2, AL024474.2, NSMAF, AL356859.1, RNF39, EIF4ENIF1, LIN28B, MT-ND4L, NIBAN1, FGD5-AS1, LINC00373, SATB2-AS1, SREBF2, PGAM1, POR, CSNK1E, ENSG00000279332, LINC02026,
IGSF1, MTHFD2L, EMBP1, GNGT2, SCG5, RNU6-188P, ENSG00000239899, EPN2-AS1, LYVE1, SPNS2, RPL11, ENSG00000254635, ENSG00000250068, ENSG00000267179, ITPK1, TM2D1, MTARC2, LPL, ECHDC1, TMEM169, FTL, MRPL20-AS1, ZNF775, ENSG00000264174, ICE1,
PRTFDC1, AL590666.1, AC126407.1, ENSG00000259826, RGL3, HS3ST3B1, DZIP3, MAGEB4, DDB2, MCEE, EIPR1, ARPIN-AP3S2, SCARF2, ST3GAL1, ZCCHC14, TET3, LINC00857, AC005972.3, ABCA1, MIR34C, LOC124903398, ENSG00000231566, AC100791.2, AC004917.1, ENSG00000237352,
AC093424.1, RN7SL608P, LIN28A, AC009269.3, LSM5, GNG12-AS1, LRRC37A6P, CYFIP2, PHF3, HAAO, LINC02548, ENSG00000247317, AC134312.1, YBX1, ROR2, SYT1, PECR, AC108448.1, ENSG00000254699, ITM2C, USP30, PRKAG1, FUS, RPL7AP83, SGSH,
DRP2, GPR150, ENSG00000214886, HIVEP1, FBXO48, MAFK, LNC-LBCS, ENSG00000271414, RPS6KB1, MANSC1, AL731533.1, LAMC3, ENO3, ENSG00000263020, KRTAP12-3, CIMAP1B, PLEKHG4B, PCBD2, APOB, HOXC13, LINC02166, STAMBP, LINC01445, LINC02028, RHPN2,
EIF2AK3, SHC4, LOC101928499, CHAF1A, CMPK1, ANKRD12, MIR518B, ENSG00000278200, MELTF, INSIG1, CNOT4, PGAM5, ENSG00000271959, ZNF295-AS1, SASS6, DCTD, RHOBTB1, KNL1, NDUFAF6, SRSF5, VAMP8, ENSG00000279140, CBX6, C1QTNF9B, NUP54,
CHSY1, METTL25, RNU6-1069P, SLCO5A1-AS1, AP003123.1, CLTA, KIF9, DNAAF1, ANKDD1A, NQO2, ENSG00000120341, AC055717.2, EVA1CP1, SPRED3, ENSG00000228477, NTAN1, DYRK4, BEND6, CLCN6, ANKS6, PSMB8-AS1, TRGV2, LOC105373418, AQP4, ENSG00000250677,
MGST1, ATP6V1H, LOC100288637, LIG4, QTGAL, TPSP2, SNX24, ZNF683, TGFBI, CAV1, ARHGAP17, ENSG00000186854, CNEP1R1, RGS3, MIR3159, CENPC, IBTK, AC010761.2, TMEM223, TMC4, AC022400.2, ENSG00000259943, PRPH, SLC1A6, RUMY1,
AL031710.2, STK31, AL360270.3, H2BC9, GPR78, ODF4, TTLL3, DIAPH3-AS1, LOC105376588, CD55, WNK4, TGFB3, APOBEC3G, CDIN1, ENSG00000270400, PTBP3, ENSG00000217041, AKR1C3, S1PR3, NGF, ENSG00000237263, ANP32E, ZNF586, EIF2AK1, AC009558.2,
FZD6, IMPG1, GEMIN8, ENSG00000251569, PCGF5, SMYD1, ELP2, METTL17, CHCHD3, GRIP1, R3HDM2, ERBIN, GPR176-DT, UGT2A3, GSTP1, ZNF699, ARRDC2, P4HB, ELL3, PCDHGB7, ENSG00000261575, H2AC21, STRN4, HMSD, TMEM144,
EXOC6B, DSTN, RNU6-560P, STARD13-AS, C2orf80, LINC00958, CDC16, CIBAR1, MDM4, PRKDC, DNAJC9, ZAR1, C1D, AC090510.3, TPK1, RNF11, ASNS, MAML1, DAP3, LOC124902280, MARK4, MESD, CRYBG1, PHYHD1, SPESP1,
CDK11A, ASPSCR1, FUNDC1, RNU6-926P, SNORD116-16, ENSG00000281741, ENSG00000268870, AC022364.1, FEN1, PYURF, ARMC9, NBR2, POLDIP2, LINC01637, EXOC7, PTGR3, SYNJ2BP-COX16, KLF5, U7, AL512649.2, DYNC2I2, ZNF865, AL137071.1, ENSG00000254633, AGBL5,
RNU6-270P, KLF4, ZNF669, CAPN6, DAZL, ENSG00000267778, E2F6, USF3, BRSK1, S100A13, EPHA2, ATG3, KIAA1614, MRPS30, RAB25, FTCD, ZFR2, RNVU1-15, TTC7B-AS1, OR5BA1P, ENSG00000211678, BHLHA15, DZIP1, AC104667.1, ARV1,
POLR2E, ABLIM1, ANKRD13B, RPS26, RN7SL40P, RAD9B, PRSS22, LOC101927661, LRRC32, ENSG00000228350, ENSG00000232546, NDRG2, NTN5, LINC01411, RPL24P4, KLHDC8B, SLC2A13, RIOX1, TUSC3, CEP68, MMP10, KLHL7, ENSG00000139323, ING5, RNU6-533P,
TRBV30, ENSG00000261884, RFK, AC142472.1, LMBR1, LINC02165, CCN2, ENSG00000278708, APPBP2, LINC00652, AL391863.2, SMIM10, BMPR1B, AC104662.2, CYB5D2, WIPI1, SHOC2, MSANTD3, CSF1, NTN3, ONECUT1, GLB1, MIR587, ENSG00000283245, USP6NL,
TTC39A, ITPRIPL2, ENSG00000232951, ANXA1, FEZF1-AS1, AL445123.1, GYS1, GAREM1, AC108037.1, KLRG1, AC116021.1, SPAG6, HAS2, MTND1P15, AREL1, TMEM243, RAB3C, SSTR3, CFAP91, HLA-DMA, AC026726.1, LOC124902923, HIVEP3, ENSG00000253894, CD320,
ENSG00000237298, ENSG00000268186, AC087257.1, MBTD1, PDE4DIPP6, ENSG00000213707, AC080078.1, TRPV2, EP400P1, VOPP1, AL158147.1, DOCK9, CD6, PATL2, ENSG00000277072, SYNPR, ENSG00000272374, ETHE1, ZSCAN5A-AS1, ENSG00000244627, ICE2, NAB2, CCDC171, UBL7, ENSG00000254854,
MIR885, CMKLR1, MYH9, TAF15, CARD10, JUND, CCAR1, MIAT, ENSG00000130703, RHBDF2, AL592114.3, RBBP8NL, ENSG00000246334, GATAD1, LINC01101, CEP85, CAPS2, MUCL1, STC2, ENSG00000233778, NLE1, RAPGEFL1, APLF, CENPQ, NPY,
RNU6-897P, KLF10, EN2, MT-ND5, SLC17A6-DT, GALNT1, ELFN2, ENSG00000231170, ENSG00000249406, AOX1, NFAM1, CYB5R3, SH3GL3, GADD45G, MIR4425, TMEM164, EIF2B3, ATXN7, PDHX, ANKRD66, DENND1C, WTAP, STK24, CYGB, AL392083.1,
B4GALT1, ENSG00000266079, PDGFC, TMCO4, DHPS, ENSG00000240759, LINC01107, ENSG00000225264, SMYD3-AS1, COMMD3-BMI1, NSUN4, KCNIP4, AL390066.1, PTPN2, PAFAH1B1, DLG2, NVL, ENSG00000238250, ALKBH2, HS6ST1, CLYBL-AS2, ODAD1, PPIEL, PIGN, GUCD1,
INTS4, TSPOAP1, AC099343.2, ST6GALNAC5, LINC01638, EBI3, NSD3, TSPAN10, RPS3, KCP, GSC2, TCEA3, KPNA2, CHRNA6, FIBCD1, STX1B, ENSG00000264093, RAB5IF, ENSG00000279296, DLC1, CREB3L2, RBBP7, FBXL19, CIMIP4, EEF2K,
ADAM10, IFT74, ELP3, PPP1R18, PDCD1, LOC124902752, CTH, INTS6L, MTA1, ENSG00000267147, SLEAR, RIOK1, ENSG00000275944, KLHL17, ENSG00000228265, MT-TL1, AC231533.1, PARN, KCNB1, FOXD3-AS1, RPL23AP11, SLC3A2, ATP13A4, C6orf118, SPECC1,
ABTB2, AL049536.1, MID1, POLK, MRPL40, NR1H3, AC114803.1, ABT1, ENSG00000255045, CYP51A1-AS1, DKK1, AP000793.1, MYPOP, VCAN, SPIN4, ENSG00000248577, RASSF8, TRAF3IP3, JPX, ZFHX4, TSPOAP1-AS1, RASSF1, ENSG00000215447, PTPN1, UBN2,
CDKL3, CCDC30, MTCO2P20, ENSG00000258665, C7orf25, PPP6R2, ERI1, ARHGAP25, AC004257.1, SH3PXD2B, MCF2L2P1, AC034234.1, PRELID3A, PIK3CA-DT, SNORD15A, AC002101.1, ENSG00000178636, PDGFRB, ANGPT1, ENSG00000271040, HES4, TEX2, SCGB1D2, GTPBP3, AC009511.2,
MIR6892, STX10, ALDH8A1, CDAN1, LOC100422300, SCO2, NPNT, ENSG00000283402, TIMP2, PHF19, EIF5AP2, SLFN13, GPR173, MIR505, RPS10P1, ALCAM, MAST1, LHX2, MYNN, NR2F1, AL356488.2, ZNF296, ZNF227, FAM162B, ENSG00000226886,
PREX2, TRAF3IP2-AS1, ENSG00000230400, SLC6A9, DTD2, IDH2, FDX2, RIPK4, RN7SKP192, ZSCAN12, LINC01762, ENSG00000234569, SAMD11, ENSG00000225487, MRO, PRDX3P3, MARCHF10, ZNF236-DT, NDUFA6, RN7SL176P, IRAG1, SF3B2, SYNGR2, ENSG00000253266, PTGR1,
HRH1, SGCZ, CEP162, LOC101926907, NDUFC1, PRDM14, SCN8A, RAD18, MLF2, ENSG00000260778, AL139123.1, ENSG00000283460, CDO1, GFI1, NFATC2, VPS33B-DT, AC104564.3, SMBD1P, PDE2A-AS1, ENSG00000237938, STAR, ENSG00000270896, ENSG00000234177, PITX2, MAP1LC3C,
DEFB109F, TUFT1, ABHD8, C1GALT1, ENSG00000248942, SLC26A5, LINC00467, ENSG00000225981, LOC105372480, ENSG00000205622, COX4I1, FPGS, CAV2, TRAJ56, AC051619.6, TRA2A, ARIH1, VPS37A, UTP11, MIR153-1, DNAJB1, OMA1, CEP57L1, TLCD5, ASAP1,
PHF21A, ENSG00000258086, LZIC, KCNN3, LMO1, OARD1, ENSG00000196951, VCF1, FOXD2-AS1, AL031714.1, AP005137.2, TMEM179B, NECTIN1-AS1, ETV3, PRKAB2, SLC9A6, ROSSALIND, CRP, GHET1, ZNF24, LOC101928389, AL137796.1, AC069120.1, RPL10L, WWC2,
AL645941.3, LINC01044, ULK4, DCSTAMP, GOT1L1, SGK1, ENSG00000233246, NBDY, LAMA5, PPP1R3B, AC008080.3, LOC100419761, HSD17B4, CEACAM1, ENSG00000254297, UFD1-AS1, MAMDC2, AHCYL2, B3GNT4, TRGV1, SEL1L, ENSG00000271888, GPR137B, PTPRB, CCDC190,
ENSG00000277782, SCAP, ADAP1, AC008667.1, CRTC3, NEK9, AL137802.2, MZB1, SLC35G2, ENSG00000245958, YTHDF2, DHX36, IL12A, MYL11, ENSG00000236591, AC116025.2, NCALD, AC044849.1, PDLIM4, BRF1, ENPP5, ARL6, ENSG00000228261, MALRD1, AC104187.1,
PSMD6, ENSG00000271200, RNU6-564P, YY1, TBC1D8-AS1, TNPO2, ADTRP, SELENOP, SFI1, FRMD3-AS1, ENSG00000283635, ZNF546, SDK1, OR52J2P, UNC93B1, AC074344.2, MGARP, SRPK2, ENSG00000279725, CASP6, AC008738.1, SYCP2L, LRP4, ENSG00000144785, ENSG00000250727,
LOC124900316, LOC105375483, ENSG00000196096, AL136295.7, AC073115.1, GRK1, MIR648, PRKCE, PFAS, ZDHHC9, B4GALT3, LIPT1, LAMP2, NUS1, MRPS35P2, AC009148.1, ENSG00000270982, PDCD10, HPRT1, ADGRG6, AC034102.3, PLPBP, THAP2, AC022509.4, CDS2,
PELO, ENSG00000261313, POU2F2, GRIN2A, BICD1, FGF12-AS3, ENSG00000253543, INHA, MYO7A, AL592164.1, ENSG00000229939, RPL21P25, RPS10, ELOVL2, BRCA1, AC005625.1, SMTN, DLL3, AL118522.1, ENSG00000236677, MACROD2, PIK3CG, OXLD1, TDP1, VWA8-AS1,
PQBP1, CSGALNACT1, TMEM139, ASIC1, DUSP9, NAV3, EGLN1, RBM14, ZDHHC14, RAD51D, CARF, GOLIM4, ENSG00000272192, TRIM8, AC010205.1, SNORD114-22, XRCC3, AUTS2, ZDHHC16, RNA5SP137, MTCL2, FBXL7, TRBJ2-1, CLCN3P1, ENOSF1,
PAX6, AP1G2, GSPT1, ENSG00000233858, NRXN1, TPCN1, SH2D4A, FGFR3, TXLNB, HP1BP3, ZNF613, INPPL1, CLIP4, MIR7155, P2RX1, NR6A1, FBN1, ENSG00000259461, PUF60, LINC00924, IFTAP, MAPK7, ENSG00000276418, POLR3C, AP001922.3,
PRNP, ATP6V1D, TACO1, TRBV23OR9-2, USP44, DDX21, PRSS23, SUOX, BCL9, ENSG00000233825, HOXC-AS1, RNU6-1129P, RPRM, TRBV5-1, KCNMB2, MSC, ACTG1P25, DLG4, ENSG00000267245, CDK14, NKAPP1, AC009133.4, KIF20A, CNP, TAF4,
ARX, AC023469.2, SHARPIN, STOML3, ARMCX4, HDGF, AC114956.3, MTARC1, COBL, ZNF587B, AK2, PLS1, TMEM208, LINC02126, CKLF, TESK1, RGS9BP, PAK1, ZKSCAN2, MNAT1, AL136298.1, MYH11, LOC101928855, ENSG00000283408, TXNRD1-AS1,
HAR1B, CNNM4, COTL1, GJC3, LINC01322, TFE3, ST7-AS1, VPS29, RPL7AP82, EHD4-AS1, TAFA2, EXOC5, LOC124904242, ENSG00000277653, LINC02160, PTPRK, FGF10, KCNQ2, ZFP28, GNPDA1, SMIM35, LINC01159, SCN2A, DDX10P1, BRPF3,
LRRC15, ETFB, APBA1, BCAR1, TES, WARS1, ITPR3, ENSG00000273654, SRXN1, AC090138.1, ENSG00000215158, ENSG00000259405, FDXACB1, LARS1, SNORA50D, LOC124904522, SACK1H, AC091979.1, RASGEF1C, ABTB1, CDC20B, AC092925.1, RFX8, EEF1B2P6, ZNF200,
NELFB, LUM, PEDS1-UBE2V1, AL353150.1, FRMD5, POLR2K, SCHIP1, PTPDC1, ENSG00000275645, ADRA1A, ANKRD13C, EFEMP1, TACC2, DDR1, PDYN-AS1, AC010273.2, RASL10B, RNU6-1336P, NT5E, UGP2, AC091493.1, UGT3A1, LOC105375448, NDUFAF3, MIR5689HG,
CPLX1, EMP3, SERPINB8, IMP3, RN7SKP241, ENSG00000224334, SAV1, ENSG00000228201, SAMD5, PPP1R9A, SHOX2, LSP1, KLF13, RABGGTA, AC092155.1, WNT2, RNA5SP259, LYPD6B, RNU6-89P, EIF2AK4, CAP1P2, SPRYD3, ENSG00000267360, ENSG00000242527, GRM8,
WASHC5, AC005537.1, DDX18, GRM4, ATP6V1G1, DENND5A, UBE2J2, AC090983.1, GATM, GIPR, MOBP, LINC02523, LOC101928708, WDR59, FAM186A, TMIE, GRID2IP, TRNAU1AP, SLC38A4, SYNRG, RPL21P106, PIGV, PBX1, ENSG00000233975, HTD2,
ECM2, DIS3L, AC103808.5, AL353612.1, CKAP2L, MT-TQ, MUSTN1, C1R, AL589843.1, MIR199B, MIR3155A, AL365295.1, ENSG00000227959, ST13, ZNF888, KDM6A, PRICKLE3, CASKIN2, CCSER1, RPL37A-DT, ENSG00000214265, CMIP, ENSG00000258653, ZNF385D, KCNV1,
ARMH4, FBXO8, ENSG00000253966, ENSG00000250910, PLD1, CCDC27, GPR162, RNF6, AC012507.3, ARHGAP4, MRPL16, MSL2, AC011601.1, FERD3L, AC009309.1, EOGT, CCDC63, MIR3170, RAD50, ENSG00000279752, PUM2, C2CD4B, MRPS31P5, CLIC3, ENSG00000236172
